microRNA set: SLC19A3
Species: Homo sapiens
Database: miEAA, miRTarBase mature

microRNAs (84):
hsa-let-7a-5p, hsa-let-7b-5p, hsa-let-7c-5p, hsa-let-7d-5p, hsa-let-7e-5p, hsa-let-7f-5p, hsa-let-7g-5p, hsa-let-7i-5p, hsa-miR-1273h-5p, hsa-miR-1296-3p, hsa-miR-1343-5p, hsa-miR-135a-5p, hsa-miR-135b-5p, hsa-miR-149-3p, hsa-miR-187-5p, hsa-miR-202-3p, hsa-miR-203b-3p, hsa-miR-216a-5p, hsa-miR-216b-5p, hsa-miR-221-3p, hsa-miR-222-3p, hsa-miR-24-3p, hsa-miR-30b-3p, hsa-miR-30c-1-3p, hsa-miR-30c-2-3p,
hsa-miR-3122, hsa-miR-3124-3p, hsa-miR-3150a-3p, hsa-miR-3175, hsa-miR-330-3p, hsa-miR-3689a-3p, hsa-miR-3689b-3p, hsa-miR-3689c, hsa-miR-3689d, hsa-miR-371a-5p, hsa-miR-371b-5p, hsa-miR-372-5p, hsa-miR-373-5p, hsa-miR-3913-5p, hsa-miR-3929, hsa-miR-4284, hsa-miR-4311, hsa-miR-4458, hsa-miR-4478, hsa-miR-4481, hsa-miR-4500, hsa-miR-450a-1-3p, hsa-miR-4680-5p, hsa-miR-4693-3p, hsa-miR-4698,
hsa-miR-4722-5p, hsa-miR-4728-5p, hsa-miR-4745-5p, hsa-miR-4768-3p, hsa-miR-485-5p, hsa-miR-491-5p, hsa-miR-548v, hsa-miR-616-5p, hsa-miR-6165, hsa-miR-6513-5p, hsa-miR-665, hsa-miR-6736-3p, hsa-miR-6763-5p, hsa-miR-6779-5p, hsa-miR-6780a-5p, hsa-miR-6785-5p, hsa-miR-6787-3p, hsa-miR-6788-5p, hsa-miR-6799-5p, hsa-miR-6825-5p, hsa-miR-6851-5p, hsa-miR-6883-5p, hsa-miR-6884-5p, hsa-miR-6888-5p, hsa-miR-7106-5p,
hsa-miR-7158-3p, hsa-miR-7160-5p, hsa-miR-7162-3p, hsa-miR-8063, hsa-miR-887-5p, hsa-miR-890, hsa-miR-9-5p, hsa-miR-939-5p, hsa-miR-98-5p
